# Craniomandibular Disorders

Organism: Mus musculus
Source: Rat Genome Database disease ontology annotations
Evidence codes: IMP mutant phenotype

Diseases or disorders of the muscles of the head and neck, with special reference to the masticatory muscles. The most notable examples are TEMPOROMANDIBULAR JOINT DISORDERS and TEMPOROMANDIBULAR JOINT DYSFUNCTION SYNDROME.

Genes annotated directly (1):
- Zmpste24 (zinc metallopeptidase, STE24): IMP PMID:19014358

Further genes annotated to more specific terms (26):
Adamts5, Ank, Atf6, Becn1, Casp12, Comt, Ddit3, Dll4, Dock1, Eif2ak3, Ern1, Fas, Fcgr4, Gja1, Grk5, Gstm1, Hif1a, Hspa5, Map1lc3a, Map1lc3b, Map4k3, Mtor, Mtrr, Rps6, Runx2,
Tnf

Identifier: DOID:9006105
Synonyms: craniomandibular disease; craniomandibular diseases; craniomandibular disorder
Parent terms: is a muscular disease; is a Mandibular Diseases
Child terms with annotated genes: craniometaphyseal dysplasia (2); Temporomandibular Joint Disorders (24)
